# PMC6401405-thnov09p0986s4.xlsx-D-UP co-targets-Unnamed 5

Organism: Homo sapiens
Source: Enrichr library Rummagene signatures
Set type: gene sets mined from supplementary tables of open-access papers
Resource: https://rummagene.com/

Labelled up (102):
ABCA4, ADAM12, AKAP6, ANK3, ANTXR2, ARHGAP29, ARHGEF3, ARRDC3, CCDC33, CDK20, CDKL2, CDKN1A, CDON, CHGA, CNNM2, CNTN6, COL5A1, CP, CPNE8, CRCP, CYB561, DCLK1, DLG2, DNAH10, DNAI1,
DNHD1, DOCK4, DUSP6, EDN2, EPAS1, EPHA6, FAIM2, FAM89A, FHIP1A, FMNL1, GAB2, GAB4, GADD45A, GPNMB, GPR37, GPR68, GRIK2, HHAT, IER5, ITPR1, KCNH8, KITLG, KLHDC7B, KLHL32, KRT80,
LGR5, LRP1B, LRRK2, LRRTM4, LSMEM1, MAN2A1, MB21D2, MYH15, MYO10, NCALD, NPY, NRG1, PARD3B, PCLO, PDE11A, PDE7B, PHACTR2, PHLDA1, PLAT, PLD5, POPDC2, PPP1R3C, PSD3, PTCH1, PTPRE,
PTPRR, RERE, RIMBP2, ROBO2, RORA, RUNX1T1, RYR2, SCG2, SDK1, SGIP1, SH3TC1, SLC44A5, SLC4A11, SLCO4C1, SNAI2, SNPH, SPOCK1, SPRY1, STAT3, SVIL, TANC1, TAOK3, TENM4, TENT5A, TRAK2,
ZAP70, ZBBX

Study: PMC6401405
